# impaired skeletal muscle regeneration

Organism: Mus musculus
Source: Mouse Genome Informatics, Mammalian Phenotype annotations of single-gene genotypes

decrease in the renewal, repair, and/or regrowth of skeletal muscle tissue following injury or disease

Genes whose perturbation gives this phenotype (26):
- Ano5 (anoctamin 5): Ano5<tm1Lrk>/Ano5<tm1Lrk> PMID:26911675
- Arhgap26 (Rho GTPase activating protein 26): Arhgap26<Gt(OST135790)Lex>/Arhgap26<Gt(OST135790)Lex> PMID:25019370
- Barx2 (BarH-like homeobox 2): Barx2<tm1Rsd>/Barx2<tm1Rsd> PMID:22076929
- Ccl2 (C-C motif chemokine ligand 2): Ccl2<tm1Rol>/Ccl2<tm1Rol> PMID:17135576
- Cebpb (CCAAT/enhancer binding protein beta): Cebpb<tm3Nerl>/Cebpb<tm3Nerl> PMID:19805133
- Dcaf6 (DDB1 and CUL4 associated factor 6): Dcaf6<tm1.1Ntuy>/Dcaf6<tm1.1Ntuy> PMID:26430214
- Dysf (dysferlin): Dysf<tm1Kcam>/Dysf<tm1Kcam> PMID:12736685
- Fgf6 (fibroblast growth factor 6): Fgf6<tm1Thbr>/Fgf6<tm1Thbr> PMID:9284044
- Foxj3 (forkhead box J3): Foxj3<Gt(XL913)Byg>/Foxj3<Gt(XL913)Byg> PMID:19914232
- Foxk1 (forkhead box K1): Foxk1<tm1Djg>/Foxk1<tm1Djg> PMID:10792059
- Ifng (interferon gamma): Ifng<tm1Ts>/Ifng<tm1Ts> PMID:18353892
- Kdm6a (lysine (K)-specific demethylase 6A): Kdm6a<tm2.1Kaig>/Y PMID:26999603; Kdm6a<tm2.1Kaig>/Kdm6a<tm2.1Kaig> PMID:26999603
- Lama2 (laminin, alpha 2): Lama2<dy>/Lama2<dy> PMID:18430779; Lama2<tm1Eeng>/Lama2<tm1Eeng> PMID:10616210
- Mamstr (MEF2 activating motif and SAP domain containing transcriptional regulator): Mamstr<tm1.2Eno>/Mamstr<tm1.2Eno> PMID:22279050
- Mbnl3 (muscleblind like splicing factor 3): Mbnl3<tm1.1Sws>/Mbnl3<tm1.1Sws> PMID:23660517; Mbnl3<tm1.1Sws>/Y PMID:23660517
- Mlx (MAX-like protein X): Mlx<tm1.2Rne>/Mlx<tm1.2Rne> PMID:26584623
- Mrln (myoregulin): Mrln<tm1.1Nju>/Mrln<tm1.1Nju> PMID:28091529
- Naca (nascent polypeptide-associated complex alpha polypeptide): Naca<tm1Dsr>/Naca<tm1Dsr> PMID:21071677
- Pax7 (paired box 7): Pax7<tm1.2Fan>/Pax7<tm1.2Fan> PMID:19554048; Pax7<tm1.1(HBEGF,-EYFP)Mal>/Pax7<+> PMID:21828093
- Plau (plasminogen activator, urokinase): Plau<tm1Mlg>/Plau<tm1Mlg> PMID:11238111
- Prmt7 (protein arginine N-methyltransferase 7): Prmt7<tm1.2Rchd>/Prmt7<tm1.2Rchd> PMID:26854227
- Ptgs2 (prostaglandin-endoperoxide synthase 2): Ptgs2<tm1Unc>/Ptgs2<tm1Unc> PMID:15084473
- R3hdml (R3H domain containing-like): R3hdml<tm1Mita>/R3hdml<tm1Mita> PMID:31524320
- Sox15 (SRY (sex determining region Y)-box 15): Sox15<tm1Imad>/Sox15<tm1Imad> PMID:15367664
- Wfikkn1 (WAP, FS, Ig, KU, and NTR-containing protein 1): Wfikkn1<tm1.1Sjl>/Wfikkn1<tm1.1Sjl> PMID:24019467
- Wfikkn2 (WAP, follistatin/kazal, immunoglobulin, kunitz and netrin domain containing 2): Wfikkn2<tm1.1Sjl>/Wfikkn2<tm1.1Sjl> PMID:24019467

Identifier: MP:0013239
Synonyms: decreased skeletal muscle regeneration; reduced skeletal muscle regeneration
Parent terms: is a impaired muscle regeneration; is a abnormal skeletal muscle regeneration
